# ZNF585B (zinc finger protein 585B)

Organism: Homo sapiens
Source: ChEA3 tissue library, hematopoietic
Content: genes co-expressed with the factor in samples of this tissue

Co-expressed genes (300):
FP325331.1, RP11-674I16.2, CTAGE4, OR9S24P, ZSCAN23, SALL2, NT5DC3, FAM217B, NPM1P39, CALML5, ZNF528, CTD-2015B23.2, RP1-39G22.4, RP11-362A1.2, CROCCP3, TRIM13, CTD-2521M24.4, AC011742.3, RP13-977J11.5, RP11-19N8.2, HES2, AFG2A, CFAP54, RPSAP69, GSDMB,
SPATA6, EFCAB10, ZNF334, RP11-665E10.3, RP11-307A17.2, ZNF556, NSUN3, RP1-217P22.2, SSTR2, ZNF414, TRUB2, GJC1, RP3-449O17.1, AC008914.1, RP11-428I12.1, OBSCN-AS1, GPAM, TMEM213, INSYN1, FRG1FP, MACROD2, PATJ, MCPH1, RP11-29H23.7, FAM177A1,
SLC38A9, RSPH1, MARK2P4, CA5A, COX7CP1, EPPIN, RAD54B, CHDH, GGT6, RP11-456A14.1, CXCL1P1, EIF5P2, RP11-561N12.8, UBTFL3, CLDN25, PTGES3P5, RP11-44N17.2, ELL2P3, RP4-724P12.2, MTCO2P5, RP11-118H4.3, AF238378.7, ST6GALNAC2P1, RXFP3, RP11-79M21.3,
XPNPEP3, SPEM2, OR5AL1, RP11-667M19.5, HIVEP2, RP11-223J15.2, OR8U3, OR2AL1P, OR5AC2, RP4-666O22.3, WNT8A, RIMS2, RP11-810H18.1, PGAM1P13, RP11-25D10.2, SPOCD1, OR4A18P, AC023271.1, CH17-60O17.11, IGHVII-44-2D, OR4K6P, SHISA9, RP11-429A20.2, FCF1P5, LYZL4,
OR4A14P, PIGPP4, BNIP3P28, C6orf141, LCE2B, CPA4, RP11-397K18.1, RP11-96F8.1, TRIM63, RP11-68D16.2, SRCIN1, ZNF37A, OR51A4, RP11-616K6.1, CFL2, EIF4A1P4, CD226, ADAM7, WTIP, ZNF224, PCDHA10, DNAH10, DOCK8-AS1, VN1R4, DOCK5,
NOP56P2, MRPS17P1, RP11-303G3.6, RP11-104H15.12, LIPF, USP30, RP11-468N14.7, FAM90A27P, KRTAP2-2, RP11-80F22.16, OR2G1P, PLPP2, AC009947.2, CTB-147N14.7, AC009274.6, RP4-667H12.4, CYP2T3P, WBP2P1, CEP76, SLC24A2, RP11-200A13.3, OR9G2P, RP11-787P24.4, GHR, KRTAP13-4,
ZSCAN31, DYNAP, ELOCP17, RP11-153F5.2, AC137527.2, CHN2, RP11-101E19.7, AP000351.4, RP1-202I21.3, AC006335.10, RP11-564H18.1, AGPAT5P1, RP5-1193P9.2, RP11-105L10.1, AC010154.2, IGHVII-62-1, RP11-17E15.1, RP11-529J17.5, RP11-507A3.1, FXYD6P3, RP11-627K11.5, TSPY18P, TSPY19P, CT47A6, AC063956.1,
AC063956.2, CYP3A137P, AC087499.8, AC087651.1, AC005042.1, AC006499.9, AC007322.5, AC008622.1, AC008641.1, AC011380.1, AC012363.1, AC016734.1, AC018902.1, AC022210.1, AC026449.1, AC055866.1, AC069499.1, AC073130.2, AC091304.1, AC098784.1, AC104581.1, AC105009.1, AC126407.1, AL049872.1, AL138751.1,
AL158839.1, AL356135.1, AP001888.1, CR759815.1, CR847794.1, CT476828.15, CT476828.7, CT476828.8, CTD-2031P19.4, GU182354.5, GU182358.3, HCG19P, IGHD1-1, IGHD1-14, IGHD1-20, IGHD1-26, IGHD1-7, IGHD1OR15-1A, IGHD1OR15-1B, IGHD2-21, IGHD4-11, IGHD4-17, IGHD4-23, IGHD4-4, IGHD4OR15-4A,
IGHD4OR15-4B, IGHD5-12, IGHD5-18, IGHD5-24, IGHD5-5, IGHD5OR15-5A, IGHD5OR15-5B, IGHD6-13, IGHD6-19, IGHD6-25, IGHD6-6, IGHD7-27, IGHV1OR16-2, IGHVIII-22-2, KRT18P53, NMTRS-TGA3-1, RP1-66C13.2, RP11-145M9.2, RP11-157B13.10, RP11-23E10.5, RP11-324E6.8, RP11-395E19.5, RP11-432M8.4, RP11-435I10.6, RP11-467N20.8,
RP11-552E4.4, RP6-166C19.17, RP6-166C19.18, RP6-166C19.20, RP6-166C19.23, RPL41P5, TRBD1, TRDD1, TRDD2, TRDD3, TSPY16P, USP9YP22, USP9YP24, WI2-1043J20.1, GS1-388B5.8, TSPY21P, CH17-184J24.5, RP11-483E23.12, RP11-536P16.11, CTD-2057D4.2, TRAPPC2P9, RP13-177J6.1, RP13-177J6.2, RP1-37N7.7, ELOCP13,
AC007557.5, CTD-2579N5.4, RP11-42I10.3, GU182354.3, CH17-223I5.7, KRTAP9-11P, RP11-485B17.12, PRAMEF28P, RP11-790L1.3, KRTAP5-14P, DUX4L12, RP4-608O15.3, RP1-107N3.2, RP11-1236K1.11, RP11-492L8.1, AL135842.1, SLC25A1P2, PECR, KSR1P1, RP6-166C19.12, RP6-166C19.13, RP6-166C19.15, RP6-166C19.16, RP6-166C19.19, RP6-166C19.21
